Factor: SFPQ (splicing factor proline and glutamine rich) (part 1 of 6)
Species: Homo sapiens
Database: GTRD 20.06
Method: at least one ChIP-seq meta-cluster of the factor in the promoter, -1000 to +100 bp from the transcription start site

Bound genes (16018):
PTPRN, RIPK3, ENSG00000271253, ENSG00000267799, CA13, PEX3, AL160271.2, ENSG00000258810, MIR525, ENSG00000255313, MYL6B-AS1, AP001267.1, IL33R, RPS15AP17, SNAP25, S100Z, IER2, ENSG00000213440, ENSG00000277227, ENSG00000234588, ENSG00000232608, URI1, CARS2, RNU6-84P, CAPS2,
RNU6-609P, SHROOM1, PJVK, SYNGAP1, GCM1, ENSG00000259441, POR, TYW3, MIR6812, SETD9, PODN, NR2F2, PGM3, ENSG00000225940, SLC25A24, AL592431.1, DYRK4, ENSG00000269421, LINC01985, ENSG00000234590, RPS2, AC020891.1, BTBD9-AS1, DNTTIP2, SLC5A3,
SNURF, PPP2R5D, RAB37, STOM, PJA2, SNORA41, HNMT, MAPK13, C8orf82, RAB35-AS1, ERN2, VIT, DENND4B, CSNK1G3, CNOT6, ENSG00000270411, SRD5A3-AS1, AC004854.2, AC112907.3, LOC124903233, SLC38A11, BNIP2, EXT1, ENSG00000236172, SLC24A5,
STK10, CFAP57, MIR4782, RNU6-669P, AC026202.2, WIPI1, ENSG00000263179, AL160313.1, WIZ, HIP1, MAPK6, TSKU-AS1, ANKRD45, OSBPL9, MIR3529, ENSG00000242244, CD3G, AC011120.1, COL5A1, AL360157.1, HMGB3P26, RNF130, EPB41L3, ENSG00000219392, LYPD3,
SEC24B-AS1, DBNDD1, ENSG00000178660, CCDC93, REV1, AC005329.3, ENSG00000249601, CCZ1, H2AC25, YY1, LOC101926907, AC005323.2, AC105177.1, RNU11-5P, AC012560.1, AL449423.1, ENSG00000256725, HMMR, USP34-DT, H2AC15, KIRREL3, CTDP1, SOS1, BSCL2, ARHGAP5,
ENSG00000279364, CPSF6, LOC107984195, CYP7B1, SNAPC1, CDO1, CDC27, SPAG4, SUSD5, RN7SL221P, QRICH2, FOXO4, KLF17P2, ENSG00000226961, ANKZF1, ENSG00000276141, RAB5A, KRCC1, SNX10, EXOC3, TRAPPC2B, EMC3, ENSG00000282502, PSPC1, AC090952.2,
TAF1C, SPATS1, ENSG00000224505, BICRA-AS2, RAB1A, AL031587.4, PI4KA, ZNF429, LOC105371401, LOC105372480, ENSG00000221891, VTRNA2-2P, REM2, RNU7-27P, AC069222.1, ENSG00000259585, ENSG00000230603, CLEC4E, TNK2, ZFAND2A, CRIP1P1, RAC2, ENSG00000255595, ENSG00000234678, ZNF603P,
PCDH12, BBX, RNF38, SLC35A1, ATG10, GNA13, ENSG00000180221, DLGAP4, TMEM138, KIR2DL1, SEC24A, MPHOSPH10P1, MIR4302, JADE2, LOC100420864, ENSG00000267220, KIF3A, DNAJA3, TBCK, H3C7, ACER2, PRIM2, ENSG00000282732, MROH2A, USP4,
MIPOL1, ENSG00000224751, PCED1A, ENSG00000235957, AC007861.2, RANBP3-DT, DSTN, SLC25A3P1, TMEM40, RPL10AP7, OR7E38P, GBA1LP, CISD1, ENSG00000230658, MIR4524B, RAP1GAP2, H2BC12, SMIM11P2, SARS2, RNU1-44P, ENSG00000196741, ENSG00000236773, LINC01484, RPL23P8, LOC440180,
ENSG00000267168, ENSG00000283627, AGBL1-AS1, RPN1, GSK3B-DT, ENGASE, EPM2A, RN7SL600P, LINC02310, AC013248.1, MNS1, ENSG00000233827, ENSG00000237879, TMEM52B, EEF1A1P8, ZDHHC7, MELTF-AS1, AC090519.2, RPL13P, AL133387.1, BAD, BAIAP2-DT, NIPA2, RHOV, ENSG00000279475,
KCTD5, TNRC6C, ENSG00000268173, C21orf58, ENSG00000258271, SSU72P1, ENSG00000274934, CCDC81, ILRUN-AS1, ENSG00000224677, NOS1, KCTD18, SLC51B, POLR3D, MKRN2, ENSG00000279204, LPP, COPS5, RPL27AP6, LOC124904362, ATP1A3, LOC283038, MAG, LOC105375753, LINC02011,
ENSG00000283189, STMN3, ENSG00000234352, RPL7AP77, CC2D1A, AC139493.2, ZNF141, DCSTAMP, FBXO15, ZSCAN5A, ENSG00000234174, CDC42SE2, COPS9, NT5DC1, BLZF1, TMEM14B-DT, VN1R2, PLG, ENSG00000225965, AL135999.3, AL662884.1, DLL4, ENSG00000249238, LILRB3, CNKSR3,
PXN-AS1, SNORA75, GIMAP7, RN7SKP110, PARLP1, MON2-AS1, DNLZ, ENSG00000279889, SNRPA1, SLC5A11, MIR6499, ENSG00000269385, RPL7, ENSG00000254150, AMD1, ENSG00000232789, BRMS1, RPS5, SEMA6D, ARL14EP, AL031768.1, TMEM71, TMEM158, ADCY4, ZNF419,
AC119427.1, UBE2Z, LINC01228, TNIP2, WDR89, BCL2L12, ENSG00000122872, BANF1, MRPS33, KRTCAP2, NRXN1, RNU6-619P, ENSG00000246851, ENSG00000258754, ENSG00000268750, ENSG00000228639, SAMD4A, S100PBP, GLUD1P3, AP003476.1, RPS13P7, HECTD1, CPSF7, AL450322.1, RNF103-CHMP3,
GAP43, RBM28, CCDC174, DHX15, KMO, AP3B1, TTC9B, TRAJ30, GLI3, SPTAN1, PCYOX1, SH3BGR, ENSG00000258722, ENSG00000278734, ZNF428, GRPEL2, NGLY1, AC006299.1, MROH7, ATP8B1-AS1, RNU6-670P, CDK19, LINC01280, ACVRL1, AP000842.1,
ZCCHC2, ZBTB24, ENSG00000240435, SLF1, CSPP1, C1GALT1, TFAP2C, MILR1, AC135050.5, ENSG00000260900, LOC105369595, RNU6-877P, SSBP1, RPSA, ENSG00000111780, ENSG00000267241, SLC5A10, SNORD12, TRMT11, OSGEPL1, ZFP36, ENSG00000224565, WDR72, ZFAND6, KCTD10,
SRGAP2C, EML6, KLF14, ENSG00000279695, RN7SL391P, AC007881.3, GFUS, SPMIP11, GMDS-DT, LINC01142, AL645608.1, AREL1, AC005277.1, IDI1, CCDC88C, ACOX3, ENSG00000279631, ZNF844, ENSG00000211829, ZSWIM7, CFAP298-TCP10L, ENSG00000260549, MAPK6-DT, PAPPA2, LOC105375875,
PPP2R5C, WDR44, CRLS1, CYP20A1, ENSG00000253669, NUDT16L1, RPL34P5, LINC02028, ENSG00000228034, MTND1P8, ENSG00000263017, PRMT5, AKIRIN1, ENSG00000266820, RPL3, GDPD1, ZNF200, NDUFA3, KRT8P37, DTNB, ENSG00000282870, NBPF1, MAGI2-AS3, PDCD11, ELOVL1,
HLA-V, CBX4, POLR3C, EXD2, HOXB3, AQP8, ENSG00000259084, OSBP2, LOC105373888, CNGB3, DLX1, ENSG00000283249, ENSG00000256206, MRS2P1, ZNF74, UCP3, MNT, AC009505.1, NINL, EFNB3, SPICE1, NFS1, RBM39, SALL4P1, C1orf216,
AC110921.1, SAMD4B, NDUFA12, ADAMTSL3, NUDT5, GLIPR1, P3H2, MIF4GD, SLC9A7P1, KIAA0586, GSE1-AS1, ANKRD36B, FAHD2A, ENSG00000250299, VTRNA1-2, ENSG00000270870, ENSG00000270761, MTCYBP21, CD36, RHPN1, BANK1, ABCD4, AC018450.1, U95743.1, ENSG00000276140,
KANSL2, ENSG00000279120, ENSG00000255730, UGGT2, ZMYM4, LITATS1, RNU4-51P, CHIC1, KIAA1671, SLC15A2, TRPA1, SUOX, MECP2, AP1M1, DUSP4, DGKI, AC138207.4, DENND11, STRC, LINC00635, TTC4, ERLIN1, AC026726.1, TUBE1, SNHG4,
KRTAP10-4, ENSG00000268858, ENSG00000248238, ENSG00000236790, PIK3R3, KPNA6, EPAS1, AC006296.2, SAFB, IRF8, HSF4, PLEKHA1, NUDT14, AP004609.3, SCNN1A, MKRN3, ITGAV, LOC101929538, SSTR1, VPS26B, RNA5SP532, MT1HL1, GLI4, ENSG00000224555, ENSG00000223828,
ENSG00000275527, CCNQ, TRIP11, TDP2, HDAC4-AS1, PYGO2, ARHGEF1, ENSG00000274820, ACSL5, CCDC170, PNPLA7, PPP1R2, WDR37, ENSG00000237121, VMA22, LOC105372295, ENSG00000213178, FOXR1, ITGAL, TDP1, ENSG00000271525, SERPINB8, UNC80, LNPK, OBSL1,
MIR4728, CTH, AC009135.1, NRG4, SPATA31D2P, AC024933.1, CCT8P1, AMN1-AS1, LINC02305, HCFC1R1, FECH, ACADM, ROR1, LINC02191, TM7SF2, AC013799.1, FKBP8, SQOR, POLN, MROH1, TWF2-DT, HTR3D, NFRKB, SIRPA, ZNF587B,
FNDC3B, TASOR2, TMEM64, MKI67, LINC02548, MIR4664, OSGIN2, ATP10D, RCN2, ENSG00000215156, UQCC1, ENSG00000279288, MYO1E, AP005062.1, AASS, MTND4LP7, ENSG00000263788, AC104012.1, RUFY2, PRPF39-DT, EDF1, ENSG00000269154, GRAP2, MXI1, AC010761.2,
ZNF800, FLT1, RNU105C, AC012368.1, IKZF2, SUSD1, ENSG00000260680, PRKG2, DST, DRC1, SCN4B, RBM34, CELSR1, TRAV12-2, NCKAP5L, ENSG00000242195, F13A1, ENSG00000283057, ENSG00000230079, NLGN3, ATN1, ALG1, ANTKMT, PIK3CG, AC003688.2,
ZNF444, RAB3IP, ENSG00000103472, CELA2A, RNU6-618P, ENSG00000237082, RPGRIP1L, PPP1R1B, MED27, ENSG00000262384, RNA5SP487, NEK4, MRPL53, BECN1, CFAP276, LINC02202, PWWP2A, TRAPPC10, GRM7-AS3, NEBL, AL606537.1, SANBR, INO80D, ARPC5L, LIPK,
SLC35E1, CNTLN, TTC41P, SH3BGRL, GLT8D2, RGS22, AC090044.1, GTF2H5, MIR4536-1, ENSG00000226074, SCN11A, STAG3L1, RN7SKP232, SPAG7, ARHGEF33, PLAC8, RPL21P62, MIR4713HG, TMPO, TINAG, AC068831.6, MIR216A, ENSG00000268080, MTCH1, RNU6-157P,
CDC42SE1, MACROH2A1, INTS11, MIR5087, IFT81, ENSG00000270098, ELOVL3, ENSG00000259316, SCN2B, ENSG00000278866, HOXA5, GNB1, TLE4, MLH3, LOC100420385, SMTN, ENSG00000270136, MIR193BHG, MIR1285-1, C1orf87, IFNA1, PSMD6, RNA5SP117, TAF12, ENSG00000250538,
MRPL47, ISG15, ENSG00000249898, SSNA1, CALM3, GBGT1, RNU7-110P, TJAP1, ENSG00000249412, ENSG00000251520, PDE4D, ZNF688, PDPN, DYNLRB2, IGBP1C, RBM44, TUBB8P5, TLE2, SLCO2B1, STK40, LOC100419615, PMS1, PAF1, GNB1-DT, RNU4-1,
MIR6893, FIG4, AC010624.2, ENSG00000253413, IL16, HGH1, ENSG00000253105, MDGA1, AC009148.1, FEZ2, PLEKHA3, RAB3D, EBNA1BP2, MTHFR, PSMC3IP, PCK2, SF3B5, LRRC77P, ENSG00000225971, EEF1AKMT3, GAS2L1P2, RPL37P11, ZNF700, FERMT2, AC005618.2,
EDIL3, ERGIC3, ENSG00000229017, FAM3A, LOC101927702, AC010980.1, COL21A1, SPATA13-AS1, MESD, AC005828.3, FREM1, ERCC4, IGF1, Z98884.1, NR1D1, ENSG00000253299, ENSG00000223433, LINC03015, PLCD3, MMRN2, LRAT, FYTTD1, ERICH6B, RNU6-41P, DBF4B,
ENSG00000243915, ADGB, NHSL2, TAF6L, SPATS2L, ENSG00000280306, PDLIM7, ENSG00000240180, RNU6-194P, ENSG00000281311, RSPRY1, ENSG00000278966, CENPU, SMIM7, ENSG00000187472, DHRS4L2, AP001970.1, AC021087.4, ALG11, ACLY, SCAMP1-AS1, AC018692.3, ATL1, ENSG00000183674, POFUT4,
ENSG00000226364, PRKAR1B, THBS3-AS1, MTG2, SPNS2, ENSG00000259826, FAM153CP, TIPE2, DVL3, ARFGEF1, LINC03126, ENSG00000227538, TAFA1, RAB2A, TGOLN2, MGST3, RIC8B, PANK3, NOAZFP, ENSG00000276805, ENSG00000230614, AC079447.1, HERC2, MINK1, TPGS2,
LRCH1, ZCCHC9, ADISSP, PTTG1IP2, ILF2P1, PARK7, FER, SLC35D2, ST6GAL2, ENSG00000267779, TNNT2, GPBP1L1, GTF3C2-AS2, RPL23AP77, ING5, RNF212, LINC02525, PMS2P3, OAS3, CSNK1G1, TMED2, MANBAL, PAK1, ID2, ENSG00000219619,
CDH8, AC108099.1, PPM1N, FAM222A, ENSG00000256591, PGAM5, AL133372.2, LOC124900519, AC022201.1, ENSG00000231470, CRAMP1, ZNF22-AS1, RN7SL726P, AL355870.1, ZNF8, RPL13, GCNT2, CYLC2, RNU6-1038P, ISY1-RAB43, KRT8P25, NAGPA-AS1, ZNF331, AC012464.3, B3GAT3,
FAR2P1, LOC100422399, ALOX5, ENSG00000254388, ENSG00000277524, ENSG00000233111, ENSG00000274317, GRB14, ENSG00000266648, LINC00479, LAT2, PDGFRB, PACRGL, ANKRD11, ENSG00000268295, HES2, PMVK, AC139718.1, GTF2A1-AS1, TPRG1, SMARCA5, KIF27, GXYLT1, ADPRS, RPS8P6,
EMSY, EOLA2, SMG1P5, ENSG00000280161, ENSG00000227882, ENSG00000280247, MIR6881, TMEM258, CCDC112, ENSG00000204253, GRIP2, ICAM2, AL133279.2, RNA5SP165, KIZ, HES4, UACA, PCDHGB5, ORC4, RAPGEFL1, AC005692.1, NUP35, INSYN1, RNU6-64P, OSMR,
ERLEC1, ENSG00000277406, MRPL12, ENSG00000232101, ENSG00000224334, XKR4, ENSG00000257921, ENSG00000279504, CXCL13, NUDT17, HARS2, ZP3, MIR1302-5, PPP2CB, MAPKBP1, ABHD14A-ACY1, BTLA, ITGA5, LRATD1, MCF2L2P1, TMEM38A, CALD1, SLC25A38, MRPL35P1, KCTD4,
UBE2V2P4, ENSG00000237606, CCNB3, EBAG9, CUZD1, RNVU1-2A, AATF, SHLD2, SLC49A4, ACYP1, ENSG00000255033, ABHD16B, AC084211.1, XPO1, RNU6-532P, ZNF473-AS1, RNA5SP275, AL008721.2, METAP1D, SYPL2, RRBP1, MRPS17, TDRKH, FCRL3, ZNF793-AS1,
ENO1, AC012339.1, MIR4632, ENSG00000238168, SESTD1, MGAT1, ENSG00000235282, AC074032.1, AC005005.3, IREB2, C2CD3, EEF1A1, TNNT3, LINC02423, CWC27, CCDC71L, AC108868.1, BLACAT1, STAG3, GATAD2A, PLXNA4, TBL3, TRAF4, AC024337.2, APMAP,
ENSG00000232873, ENSG00000255268, ENSG00000187653, MIR5089, ADSL, S100A1, ANXA11, AP005264.1, TMEM212, ATG7, UQCRB, ANKRD36BP2, U6, PACSIN1, GPLD1, AL357140.2, GEN1, NFU1, DNAJB1, LOC105369147, CTSS, TMA7B, ENSG00000278102, ENSG00000256594, WSB2,
MBOAT2, CSF1R, H2BC17, FBXL2, ROCK1, ENSG00000228283, MIR6735, PCDHGB1, PACSIN2, FAM241A, GRHL2, CD164L2, TBC1D10A, RRN3, SOX12, HDGFL3, RNF113A, FAM120C, STK25, RPS6P8, SEPSECS, PAGE5, EXOSC10, LOC153910, AC091544.4,
KRT78, ENSG00000272888, KCTD15, ENSG00000283529, ENSG00000268922, RNU4ATAC, ENSG00000274730, ENSG00000283342, ATP7B, SNORA63D, ERI2, MAP2K2, ECM2, LIFR, UCMA, NCBP2L, UBL7-DT, AKAP8L, ENSG00000228956, NCAPH, MAPRE3-AS1, TMEM219, ENSG00000249790, PUM2, PIP4P2,
ENSG00000226564, RNU6-822P, RUFY1-AS1, BPTF, F2RL2, ENSG00000232970, ENSG00000283563, ZBTB4, SPO11, B3GALT4, KSR2, PYGM, CHCHD4P1, ALAS1, ENSG00000225358, RNU6-197P, ENSG00000270423, EIF4H, SRXN1, PLK3, FAM227B, OR13Z3P, LRRC49, SCAMP3, CIMAP1B,
CCDC87, CIMIP6, ENSG00000259434, RPL26P19, RNU6-33P, ECHDC3, PUM1, CYP2AB1P, ENSG00000246263, AC079075.1, SPAG16, AC062037.2, LOC107984643, SCN7A, AC068724.1, DYNLT1, SNORD60, ENSG00000253808, NUP155, CBR3-AS1, RPL21P81, FAM47E-STBD1, CYB561, ENSG00000279767, USP42,
HERPUD1, RNU6-282P, AC092435.3, SAA1, FCN3, NPIPB2, CZIB-DT, GDA, GAB2, EFHB, LOC101927692, ENSG00000254779, BTG1, ENSG00000254801, TRIQK, AL731566.2, NAP1L4, BIN2, VLDLR, NCBP3, CSNK1A1, MT-CO2, MT-TL1, VEPH1, EME2,
TFPT, AC103858.2, PRMT5-DT, SLC2A8, ENSG00000280099, BRWD1P3, ENSG00000260892, AL137779.1, ENSG00000279611, PPP1R26-AS1, TMX4, RN7SL672P, SIRT2, FARP2, AC104461.1, MED15P9, UBA2, KLHDC9, ENSG00000262402, GCG, ENSG00000243085, PTCD2, CBX5, DPF2, ENSG00000249266,
RPL21P11, LOC107986237, SNORD2, SDR39U1, CYCS, TRBJ2-7, RN7SKP281, ELOC, TPR, EXOC8, ANLN, AKAP4, HSPA5-DT, TMEM214, TXNRD2, LTC4S, ENSG00000278969, ENSG00000275646, ADAT1, RN7SL678P, MNX1, ENSG00000235988, GXYLT1P5, RPL31P21, ENSG00000249365,
RRAS, DIRAS3, RPS10-NUDT3, AC009118.3, CDK12, GTPBP4, EXTL3, AL392086.1, MFSD11, RNA5SP135, LINC02145, AC002375.1, ARFGAP3, AC022695.3, TCTA, CARD11, AL049555.1, TMED4, IL2RA, ENSG00000279616, RN7SL447P, RHBDF1, ENSG00000237580, NAV2, NUDT19P6,
CRISPLD2, ZCCHC17, H3P20, LRATD2, AL359710.1, CDK4, IL1RAP, ZNF573, SLC16A13, SMYD3, MIR3913-1, AC027688.1, NDUFA1, SDF2L1, USP45, SERPINB5, AL357078.1, MGAT5, RNU6-529P, SNORA70G, GMDS, PPP1R35, GGA1, OLFM1, TRIM59,
ENSG00000271537, CEP68, TMEM72, AC103808.3, AL049840.4, AL359397.2, ENSG00000256004, CKLF, AC005332.6, ALDH9A1, MYO10, WRN, SAT1, LPO, IFIT3, CHRAC1, RNA5SP440, NECTIN4, ACKR4, LINC00662, LOC100420580, AGO3, RHOJ, ZNF83, AL353622.2,
ZNF75D, LLGL2, MAN2C1, CAPNS1, USP2, RPS6KB2, ENSG00000248725, DCAF12, NUP54, RPL23AP56, CLK4, ENSG00000233473, MAMDC2, PCDH7, ENSG00000272525, DGAT2-DT, EXOSC7, AL451074.5, CD2, LOC105375861, ENSG00000235064, SUPT20H, BATF, RNA5S12, AC015849.2,
NUDT3, AC113143.1, RNA5SP241, AC137735.1, ENSG00000283065, TUBB, AC078880.2, MAD1L1, CUEDC1, STIM2, ENSG00000274430, ENSG00000251062, SLC46A1, CYP24A1, IL4I1, MIR124-2HG, MIR549A, TECR, ENSG00000225365, RNF222, ANKRD28, CDC42BPB, PHF19, RNY1P1, CRKL,
AC006026.3, HACD1, ZFP62, SRSF1, HMGB1P13, MBTD1, AC104435.2, ENSG00000235332, FGF5, MIR5188, LOC101927089, AC090912.1, LINC02882, ENSG00000261067, EP400, SMAD6, ENSG00000274798, RIPK1, USP3, ARRDC1, CCSAP, OR7E110P, SLC39A4, MIR1229, PCBP1,
ENSG00000279068, ENSG00000259144, RBM33-DT, ODAD4, MIR99AHG, CPLANE1, LGI1, MYO1H, AC008056.1, ENSG00000213612, AGPS, FADS1, AC016700.3, COL1A2, SYNCRIPP1, TSLIG1, PPP2R2B, FLRT2-AS1, ENSG00000215165, AVPR1B, RPS23, ENSG00000280160, LINC01818, EPS8L3, TNFRSF8,
SNRNP40, SCAF11, ENSG00000229358, RN7SL827P, ENSG00000258769, TATDN2, AC145207.2, TRD-AS1, PAPOLA, KLF7, IQSEC1, RNF10, NOP16, ATP5PB, NT5C3AP1, GNS, MAP7D1, PRM3, ENSG00000259235, TCHP, AL162400.1, TF, POLG2, AC104662.2, ENSG00000248159,
VWF, ENSG00000237757, ENSG00000259258, ELOVL4, RNU6-756P, ATAD3C, HMGB3P22, CDK13, NAA35, SLC25A48, ENSG00000230777, DPP7, ENSG00000273217, ACTB, AC017071.1, ENSG00000279140, ENTPD1, EPC1, NOP2, SEH1L, TRBJ1-4, BCL2, ENSG00000283440, LHX1, HSPE1-MOB4,
DHPS, PABIR3, DRC10, SLC6A13, BLTP2, ANKRD46, ESRRG, DDX55P1, ENSG00000283549, AL031665.2, TAS2R6P, DDX42, RPL5, NEAT1, ACAP1, KC6, AC008115.3, PNN, SNX33, CSPG4, AC012442.1, AC004528.2, MRNIP-DT, LINC00904, ENSG00000234513,
ENSG00000197943, LINC01968, MPV17, ENSG00000213430, RBM42, ARHGAP21, APOH, HEXIM2, AC126323.6, PRDX4, PDK3, SEC22A, PGAM1, FOXO3, KIAA1143P2, ZMAT4, CCDC134, SNRPF, FBXO42, FAM3B, AC002128.1, AC211476.2, AC087501.3, CYB5A, MALAT1,
ORC3, ENSG00000272969, DEPTOR, CYP2B6, NPVF, LOC124900637, MRPL10, RP9, RPSAP60, AC112220.2, TXNRD1, ENSG00000233516, AC011389.2, SLC9A2, SLC26A7, SSX3, ENSG00000232354, SH3BP4, R3HDM2, ZNF90, SNORD114-19, RNU6-984P, GTF2I-AS1, PAX8-AS1, RNF182,
GALNT15, PKIG, KCNH3, RSAD2, PTGR2, ANKRD55-AS1, ZFHX2, AARS1, MTDHP2, COG5, MIR5191, DHRS7, ENSG00000188985, KDM4C, LSM7, NIFKP3, BCL11A, TAS2R43, THOC1, DYNLRB1, RNF41, RNU6-611P, MIR1295B, FAM9A, LIN54,
ENSG00000224887, CEP89, LINC01350, ENSG00000259457, PCYOX1L, ENSG00000228135, ROSSALIND, AC093752.2, SCN4A, KPNA4P1, PLXNA3, AC231533.1, NHSL1, LINC02506, MTMR10, TCEANC, FAM171A1, ENSG00000236349, C16orf46-AS1, GPRIN2, SCYL2P1, NUDT16-DT, LINC01144, CNPY4, AP000894.3,
BMPR1B, CDON, TRIM46, AC104002.3, ENSG00000228398, ENSG00000226013, TAF7L, GANAB, GLUL, LRBA, AC004817.1, MAP9, CDC25C, WHAMM, EOLA2-DT, CCDC91, ENSG00000255193, ASPHD1, TET3, LPCAT3, PCDH20, NT5C3A, TMEM41A, OR2W1-AS1, POTEF,
TRAJ21, ENSG00000251715, SEC14L1, RPL37P15, YIPF6, EIF3H, ZNF879, AL160035.1, ENSG00000227508, TTC17, FCHSD1, DNAJC27, CLEC12B, SREK1, ENSG00000228953, ATF4, TCP10L, ENSG00000271163, KLF13, C8orf76, RNU6-237P, LRRC7-AS1, AHCYL1, RPL27A, EEF1B2,
LDB2, PRDX1, ENSG00000269945, MAK, HERC1, GDF6, C3orf85, ADAM9, CFHR5, ANKUB1, ADRM1, ECE2, AC027644.3, ZNF23, TKTL2, PRC1, ZFP28-DT, CIMIP2C, MAP3K12, GDE1, VSIG4, ZNF211, ENSG00000257155, FGF14-IT1, KRT71,
RN7SL22P, RSL1D1, ENSG00000227586, ABCB10, ENSG00000259231, FLNA, MGLL, EIF3I, ENSG00000279879, ATP5F1B, LINC02809, RPL29, AL133268.3, THYN1, ZNF506, SNX15, AL034428.1, ENSG00000229947, SIX5, RNA5SP457, CDK10, DHX30, RPS19P1, ENSG00000281855, CCDC159,
ENSG00000225422, AC239799.1, ZBED3-AS1, ZZEF1, BNIPL, CROCC, MT-TD, CHFR, ENSG00000265916, ENSG00000254755, ARHGAP4, ENSG00000268149, FNIP1, TLL1, ENSG00000268357, PDGFB, ENSG00000186301, ENSG00000276089, NUP58, TMEM164, PRRC2A, ENSG00000257489, STK11, TMEM255B, ENSG00000151327,
ENSG00000266561, ZNF25-DT, WNT5A, RPS4XP10, EZH2, FMOD, HSPG2, ENSG00000279315, RNF111, TRAJ25, ENSG00000234717, LINC01347, TTC23L, PLEKHM1P1, ENSG00000217776, MBD6, TNRC6B, C2orf92, RPL21P71, MIR532, CCZ1B, ADH1C, HYOU1, PEX12, SMG7-AS1,
ENSG00000235701, NAPRT, MIR6769A, ENSG00000229498, AC025034.1, SLC4A2, ZNF703, ETS2, NPTX2, AC019080.5, OARD1, ENSA, LIPA, ENSG00000277108, ENSG00000280211, ENSG00000225511, RPL35, NPM1P52, POLR1B, CCDC102B, TFB2MP1, NATD1, CCDC97, LOC124904687, TBILA,
RAB33B, ENSG00000242850, ENSG00000239413, ENSG00000251366, MIR601, PABPC1L, ECHDC1, WDR4, RNA5SP71, LINC00200, RN7SKP121, ENSG00000255568, DDHD1, ENSG00000265421, ENSG00000250247, AL590483.2, XPA, MIR503, AC112236.2, KCTD3, ENSG00000266251, HARS1, TBC1D17, TTC34, STX5,
LOC105373696, H2BC26, SRP72, AC027290.1, SLC39A12-AS1, GZMK, ZNF835, SNORA50C, RNY4P20, CEP95, AC026368.1, CREB5, ZFP1, MIR9-1HG, RPL17P48, PMS2, ANXA4, FOXO1, TRAJ45, TRBV25OR9-2, ENSG00000258457, SDHAF3, DENND4C, ITGB3BP, GRIA2,
VLDLR-AS1, AC008764.6, ENSG00000231124, STMP1, RBM15B, ARHGDIA, PPT1, RPL7AP6, LINC00362, KLHL12, DELE1, ENSG00000272446, LINC01293, SMG1P3, PDCD10, BCKDHA, ENSG00000280128, MT-TC, FLYWCH1, ATOSB, ENSG00000261197, SH3YL1, DENND6B, AL354674.1, SPTLC1P4,
ENSG00000214888, ADD1, SNAPC4, HMGN5, GOLGA2, LINC01972, SMG6, RPL12P37, BTBD19, PSMD8, CLMAT3, ABCB6, BBS1, UBE2FP3, MIR548AP, GSTM5, N4BP1, SLX4IP, TRPV2, ENSG00000279886, MIR548C, RPS6KB1, NRSN2-AS1, RB1CC1, LY9,
RNU6-245P, AC026355.3, RPL10AP12, ZSCAN4, AC087741.1, COX6A1P7, ENSG00000283151, SNRPE, DDX39B, SLC35D4, RDM1P5, HLA-DOA, ENSG00000249539, AACS, AC062020.1, MRPS35, ENSG00000224604, INTS6, CTF1, SAXO1, RNA5SP177, SEMA3E, ENSG00000257564, AC002310.2, ACOT13,
TRAV16, AL671710.1, AL121672.1, ARHGEF4, DUX4L26, CPT1C, ENSG00000233366, ENSG00000255838, AC008440.3, SOX11, ABRAXAS1, TBL2, NFKBIA, DDIAS, NUDT9, ENSG00000243538, DMTN, GADD45B, RPL18AP14, ENSG00000259521, DBI, OR13C2, ENSG00000244619, MYL4, GUSBP11,
MAP1LC3B2, TTC32, NACA3P, AC097468.3, ZNF280C, AC069234.1, LOC124902964, NIT2, GSK3B, ELAC2, ENSG00000237982, TACC2, CMTM6, AL355974.2, SNIP1, CXXC1, LOC112268198, LINC00173, RP2, MT1G, GAR1, AC005856.1, LINC01411, AC105020.5, DPH3P2,
LINC02990, PASK, FAM20A, DDX11, LRPPRC, CSNK1E, NDUFV2, SNORA80B, MAP1B, RPL7P18, C5AR2, RTCB, POLM, KRABD2, ENSG00000257687, SLBP, ZNF334, NOL3, CLRN1, ENSG00000273249, EIF5, UBE2T, PPP3CC, ZDHHC11, ENSG00000245526,
BRWD1, RPS6KL1, MAST2, CPD, ENSG00000242307, DNAAF11, MYB, STYX, GLCE, RPL19P13, NKX3-1, REXO5, CHMP1B, AC112493.1, ENSG00000225880, ENSG00000250644, SLC1A5, CCDC69, TUBA1C, RPL21P78, ECE1, VPS16, NECTIN2, SCN1A, KANK1,
KBTBD2, GLI2, NOP35P1, ZNF440, RNF157, FSCN1, C11orf98, ZGPAT, PITPNC1, FUS, MARCHF5, ENSG00000198526, MIR6874, FANK1, ENSG00000242687, ITGA3, MIR516A2, ENSG00000253396, ACSL3, ANKIB1, ENSG00000270989, AL121985.1, DTD2, ALYREF, SH3GLB1,
ZNF366, ENSG00000270604, MS4A1, C9orf47, AL136141.1, CLU, ENSG00000260265, RNU6-146P, MUC17, RUVBL1, SUGT1P4-STRA6LP-CCDC180, ENSG00000267581, ENSG00000231234, GSPT2, AC022364.1, ENSG00000261319, PRRC2C, ENSG00000253667, INTS10, OGFOD1, ENSG00000251131, TMEM184C, ENSG00000197182, ENSG00000235289, LOC105376944,
LDLRAD2, RAB11A, RNU6-36P, RN7SL32P, ENSG00000257060, ENSG00000234811, ACIN1, AL645608.8, TMEM245, ENSG00000257345, CDK1, RN7SL200P, AC116366.1, PRKAR1B-AS2, TXLNA, MIR187, MIR548H5, AC064799.2, ENDOV, POLR1F, ENSG00000273345, LINC03066, LGR6, UBXN1, DCAF15,
GPRIN3, ENSG00000279594, ENSG00000282199, KRTAP1-3, AC137590.2, SAP30L-AS1, C2orf78, RNU7-151P, MAPT-IT1, ENSG00000215447, MSRB1, NDUFB2, TPM4, ENSG00000270982, RBSN, PURPL, IRX5, XPR1, TRIM65, LOC317727, TAF1, ZNF574, IQGAP1, ZFHX3-AS1, RN7SL737P,
AKAP9, RPS27AP6, AC009248.2, SELENOP, ENSG00000282940, NPY, MORN5, HNRNPD, MRPS27, MIR582, ZNF2, RIOX2, AQR, PHF10, PLA2G4C, TRIM8, TMEM68, NECAP1, RPL36AP21, ENSG00000254283, E4F1, TRAJ46, GLDN, AC021594.2, IVD,
NCAPD2, DDHD1-DT, CD33, SAMD10, MIR3142HG, PODNL1, OTUD4, ALG3, ENSG00000258863, LINC01254, CACNA1E, VTI1A, USP49, ZNF697, FAM151B, AL035541.1, RNA5SP86, PUF60, BAZ2B, CFL1, ENSG00000279605, ENSG00000219294, ENSG00000229511, ENSG00000183929, LYPD5,
SLU7, SNAP29, AC106028.2, M6PR, DYNC1I1, KCNQ2, AC020743.1, ENSG00000253954, PDSS1, ABCB7, ENSG00000273750, TMEM132D, CHMP2A, SNAP23, RN7SL369P, SGK2, AIMP1, GRAMD4, AC069023.1, LOC101926956, RBISP4, MAPKAPK2, PDCL, CST1, PKNOX2-DT,
SEPHS1P6, SLIRP-OT1, GLIS3, TXNL4B, RAP2B, MMADHC, SLC12A6, RNF224, MIR1-1HG, LRTM2, AL606970.2, RN7SL643P, CACNB4, RNA5SP115, LOC105378464, AC019103.1, SPRYD4, ZMYM5, ESF1, RIMKLB, WDR62, BIRC6, RAB11FIP3, AC012615.2, RPL26P16,
ANKEF1, DTNA-AS1, ENSG00000260269, ENSG00000275875, ENSG00000250656, CTNS, STC1, VPS11, RNU6-879P, LINC01132, AL358779.1, ARL2BP, PCIF1, JTB-DT, AC092802.2, CIPC, MYL12B, ERI3, DNAJC3-DT, ENSG00000270775, ENSG00000227495, ASNSD1, H2AC14, ENSG00000150732, RPL7P3,
RNU6-396P, SGF29, RPTOR, UPF3A, ENSG00000282111, MMP24OS, NSD2, HSPB1, YTHDC1, RNVU1-14, RNU6-960P, USF3, PRSS12, PCDHGB7, MIB2, FNDC1, ENSG00000228982, SEC23B, SENP6, DRC9, SFT2D3, ENSG00000228532, ARHGEF7, AC092171.4, MAGOH-DT,
UMPS, NEU4, AL359238.1, TRIB1, RNU6-254P, ASB4, PLCZ1, ENSG00000261227, RNU6-1114P, AURKC, AC022558.1, NAA20, ENSG00000228499, PHF14, RHOB, AC090527.3, PLAAT3, ICAM5, ENSG00000280447, BEST3, COPG1, BLM, SPRED2, LINC01816, SLC30A3,
LOC100420325, ENSG00000254633, RAD1, TRAJ54, SKOR2, COL6A3, ETFB, CNTNAP1, AFG3L1P, LRRC14, ENSG00000213262, ANAPC7, ENSG00000228791, RECQL5, AC018766.1, PRKCB, LYPLAL1-DT, LOC101927798, EWSR1, ENSG00000271180, FNBP1, EPM2A-DT, LCE3D, MRPS15, ELK4,
AC010271.2, BAG6, ENSG00000241572, LOC100422497, FLVCR2, PDZD2, ENSG00000254706, UBXN11, MPP1, NAA25, GPX3, ENSG00000244119, LOC124904116, SNORD4B, GZMH, WBP1LP1, NMRAL2P, COX20, ZNF10, NCK1, LOC105377603, SOCS4, HACL2, RPL9P25, RNF213,
DAZAP2, GID8, DIO1, RUNX1T1, EXD1, AC027287.2, SAXO6, MTND4LP21, ATP6V0A2, FBXO34, CATSPERG, PDZD9, ENSG00000232155, TIGAR, RNF126P1, TOM1L1, TNFRSF17, PDZD4, C19orf38, CCDC59, CNOT12, RN7SL377P, SH2D3C, ENSG00000237661, ADGRG6,
AP001922.2, WDR5B-DT, RPS10P10, GSS, CEP78, AL161785.3, ENSG00000205105, UBFD1, RPL18AP11, SRRM2-AS1, NUPR2, LINC01919, CYP3A7, VKORC1, OXSM, NFKBIZ, RN7SL76P, EZR-AS1, PLEKHS1, RN7SL404P, MED17, LTBP4, ZNF99, DNMBP, RS1,
KIF26B, FN1, ENSG00000233733, CENPA, DDX11-AS1, AL133355.1, STEAP2, MDS2, LOC100421173, TXNDC9, MIR4634, ENSG00000225727, VPS13B-DT, GLULP1, ICE2, ENSG00000279259, RPL19P3, GNL2, PDCD6IP, KCNQ3, ENSG00000237264, ENSG00000176700, PIK3C2G, OR2B4P, ENSG00000276298,
ENSG00000224467, ENSG00000270532, MCM6, SPINT2, LINC00261, DLX3, FUNDC1, MSRB2, ENSG00000233730, ENSG00000261782, TM9SF4, LINC01003, CA12, MORN1, ENSG00000239706, AL121970.1, CORO1C, AL357558.1, JPH1, FAM76AP1, H2AC10P, MAT2B, HHIP-AS1, MTFR2, HMGCR,
AL157762.1, POTEJ, AC092747.1, ENSG00000250354, ENSG00000237436, TAMM41, ENSG00000221879, GPHRB, ENSG00000215124, COPB2-DT, PUS1, AC010198.1, PURA, ENSG00000256271, CTPS1, DHTKD1, TRNT1, HLCS, NOLC1, CHAT, NRAS, UPB1, ASB18, SLC39A3, TSPAN17,
AC105020.2, ENSG00000250508, LOC105372969, DZANK1, LOC124902995, SMIM2-AS1, LAMB2, TRBV3-1, SQLE, TMEM14A, ENSG00000227376, ENSG00000225652, ERAP1, AC008738.1, XPC, ENSG00000259572, ENSG00000257767, KIF18A, DNAJC22, ALKBH4, C1orf50, ENSG00000231113, ARID1B, IGHD4-11, ABI2,
HIRA, ENSG00000258829, THAP8, ENSG00000255835, LINC03146, MT-ND2, TFIP11-DT, AC020765.2, LOC124900295, ABCB9, RPL6P23, MASTL, WDR25, ABAT, AC018653.3, AC023794.5, DSCR4, C6orf52, MRI1, ELF4, TBC1D30, ENSG00000249014, ENSG00000260037, ENSG00000237747, AL161729.3,
MRPS16P3, BRWD3, AC069542.2, PDCD4, AC246680.1, RN7SL683P, ENSG00000266955, RXRA, ENSG00000280135, MINDY2, ZNF326, TMEM168, AC092675.1, KLK12, ENSG00000261557, IFI27L2, GABRA4, CACNB3, SLC30A6, TTF1, ENSG00000242440, LOC100129456, CITED2, STAMBP, ENSG00000228252,
ENSG00000227758, DPPA3P8, RNU6-144P, MEPCE, ENSG00000263050, AC011363.1, RPS8P8, ENSG00000231909, CDX1, CGB7, AP001046.1, NTSR1, CACFD1, DNAH8, ENSG00000277465, PSMC1P1, MBD3, NFIL3, RGPD8, NELFA, LINC00933, PACS1, RNF19A, PSMB2, AC084781.1,
AC008026.3, MIR4427, MAGEF1, TRAK2, RPS7, PPP6R1, LDB1, TDRD6-AS1, COL17A1, SLFN13, AP000439.3, IGSF5, GLIPR1L2, ENSG00000174840, CRAT, ENSG00000280440, HIC1, LRRC36, CEACAM19, MT-TM, ZNF560, ENSG00000214322, EFNA1, RNA5SP531, HAUS4,
ALMS1P1, AC009950.1, ENSG00000225028, RPL15, CCDC191, RABGEF1P1, RAD51, AC011978.2, OR7E28P, CAPN7, S100A14, DPF3, AC026471.4, WDPCP, MCM2, FERMT3, H4C3, MTUS2, ENSG00000233268, LINC01553, ESRP2, AC092687.1, ENSG00000262566, VPS33A, NFAT5,
ENSG00000172974, LASP1, YWHAE, RNU6-1211P, ENSG00000239280, ADNP-AS1, RNU6-803P, CETN3, SLC44A1, MESTP3, AGGF1P9, TPD52L2, RCN1, IRF2, TGFB3, PPP1R3C, KLHL14, RPL21P84, ENSG00000204894, HPRT1, CCNI, ETV2, MOB1A, TEX54, ENSG00000186047,
PYROXD2, PRDM9, ENSG00000228144, ENSG00000224861, ENSG00000231743, TRDD3, S100A11, AC078789.1, NFAM1, CTNND1, ENSG00000256779, NAMPTP1, LOC100422548, ENSG00000230485, ENSG00000235943, RBM25, ENSG00000226005, RNU6-1105P, DRC8, RLIG1P1, ENSG00000236533, RPL31P6, LINC01888, TMT1A, ZNF572,
XIAP, RNASE9, ALKAL1, AC008737.1, STMND1, SRCAP-AS1, TMED5, GCGR, AL035078.3, POU2F3, ATP5MC2, FAM174B, NTM, ENSG00000234629, AC105290.1, SYDE1, TP53I13, ENSG00000275315, TMEM179B, COL13A1, ENSG00000213177, ENSG00000271014, RGS14, CAPN8, AL589935.1,
IPO13, ENSG00000224367, ENSG00000233951, DDX49, AC006458.1, FNBP4, ENSG00000276570, FOXJ2, MAP3K3, RPL17P17, NTRK1, ENSG00000267416, VAMP1, AC090559.2, AC010834.1, NSL1, ENSG00000278952, TNS3, C22orf39, ACTG1P23, PDE1A, FOXRED1, GTPBP6, RBM22P3, LOC791091,
LOC105371062, TMBIM4, TENT2, ENSG00000236834, AC083806.2, MIR4740, EEF1E1, ATAD3B, ENSG00000233213, ENSG00000263606, MPPE1P2, PXDNL, RPL32P23, AP000487.2, MAGI1, LINC01465, ENSG00000234115, EPS8L1, SLC37A1, TAPBP, ENSG00000231070, GTF3C6, SAP30L, ENSG00000250519, SEPTIN7P6
